# bh domain binding

Organism: Homo sapiens
Source: Harmonizome dataset GO Molecular Function Annotations 2015
Set type: molecular function

Interacting selectively and non-covalently with the Bcl-2 homology (BH) domain of a protein. Bcl-2-related proteins share homology in one to four conserved regions designated the Bcl-2 homology (BH) domains BH1, BH2, BH3 and BH4. These domains contribute at multiple levels to the function of these proteins in cell death and survival. Anti-apoptotic members of the Bcl-2 family have four BH domains (BH1-BH4). Pro-apoptotic members have fewer BH domains. (Gene Ontology, GO_0051400)

Genes (10):
- BCL2L2 (BCL2 like 2)
- BCL2A1 (BCL2 related protein A1)
- BAK1 (BCL2 antagonist/killer 1)
- BOK (BCL2 family apoptosis regulator BOK)
- PXN (paxillin)
- MCL1 (MCL1 apoptosis regulator, BCL2 family member)
- BCL2L1 (BCL2 like 1)
- BIK (BCL2 interacting killer)
- BAX (BCL2 associated X, apoptosis regulator)
- BCL2 (BCL2 apoptosis regulator)

Link: http://amigo.geneontology.org/amigo/term/GO:0051400
